Pathway: PID_CD40_PATHWAY
Species: Rattus norvegicus
Database: MSigDB C2, Enrichment Map gene sets
Note: members projected from human orthologs

Genes (29):
- Mapk11 (mitogen-activated protein kinase 11)
- Jak3 (Janus kinase 3)
- Jun (Jun proto-oncogene, AP-1 transcription factor subunit)
- Fcamr (Fc alpha and mu receptor)
- Myc (MYC proto-oncogene, bHLH transcription factor)
- Traf3 (Tnf receptor-associated factor 3)
- Cblb (Cbl proto-oncogene B)
- C4bpa (complement component 4 binding protein, alpha)
- Map2k4 (mitogen activated protein kinase kinase 4)
- Mapk8 (mitogen-activated protein kinase 8)
- Tdp2 (tyrosyl-DNA phosphodiesterase 2)
- Cd40 (CD40 molecule)
- Stat5a (signal transducer and activator of transcription 5A)
- Il4 (interleukin 4)
- Cd40lg (CD40 ligand)
- Birc3 (baculoviral IAP repeat-containing 3)
- Map3k14 (mitogen-activated protein kinase kinase kinase 14)
- Traf2 (Tnf receptor-associated factor 2)
- Traf6 (TNF receptor associated factor 6)
- Nfkb1 (nuclear factor kappa B subunit 1)
- Nfkbia (NFKB inhibitor alpha)
- Birc2 (baculoviral IAP repeat-containing 2)
- Bcl2l1 (Bcl2-like 1)
- Mapk14 (mitogen activated protein kinase 14)
- Map3k1 (mitogen-activated protein kinase kinase kinase 1)
- Rela (RELA proto-oncogene, NF-kB subunit)
- Akt1 (AKT serine/threonine kinase 1)
- Mapk9 (mitogen-activated protein kinase 9)
- Mapk10 (mitogen activated protein kinase 10)
